sphingolipid catabolic process
Homo sapiens, Harmonizome dataset GO Biological Process Annotations 2025

The chemical reactions and pathways resulting in the breakdown of sphingolipids, any of a class of lipids containing the long-chain amine diol sphingosine or a closely related base (a sphingoid). (Gene Ontology, GO_0030149)

Link: http://amigo.geneontology.org/amigo/term/GO:0030149
Set type: biological process
Association: gene-biological process associations from curated gene annotations
Measurement: association by literature curation

Genes (33):
SUMF1, ASAH1, GLB1, SGPP2, GM2A, SGPP1, NEU2, ALDH3B1, ACER1, SMPD4, PLPP2, NAT8, PLPP1, PLPP3, SGPL1, GALC, SMPD3, GBA2, SMPDL3A, SPHK1, ACER3, ALDH3B2, SMPD1, ENPP2, M6PR,
GBA3, PPT1, ENPP7, ACER2, ASAH2, NEU3, CEL, SMPD2
